Compound: metoclopramide
Species: Homo sapiens
Database: DrugCentral

Targets (17):
- HTR4 (5-hydroxytryptamine receptor 4): agonist; mechanism of action; pEC50 6; gpcr
- MPO (myeloperoxidase): pIC50 6.46; enzyme
- ADRA2A (adrenoceptor alpha 2A): pKi 5.991; gpcr
- HTR3C (5-hydroxytryptamine receptor 3C): pKd 7.3; ion channel
- DRD3 (dopamine receptor D3): pKi 7.66; gpcr
- AOX1 (aldehyde oxidase 1): pIC50 4.509; enzyme
- HTR3A (5-hydroxytryptamine receptor 3A): antagonist; mechanism of action; pKi 6.699; ion channel
- HTR2A (5-hydroxytryptamine receptor 2A): pKi 5.979; gpcr
- CYP2D6 (cytochrome P450 family 2 subfamily D member 6 (gene/pseudogene)): pIC50 6.097; enzyme
- HTR2C (5-hydroxytryptamine receptor 2C): pKi 5.904; gpcr
- HTR3B (5-hydroxytryptamine receptor 3B): pKd 7.3; ion channel
- DRD2 (dopamine receptor D2): antagonist; mechanism of action; pKi 7.194; gpcr
- SLC22A1 (solute carrier family 22 member 1): pIC50 4.02; transporter
- CHRM1 (cholinergic receptor muscarinic 1): gpcr
- HTR2B (5-hydroxytryptamine receptor 2B): pKi 6.397; gpcr
- HTR3D (5-hydroxytryptamine receptor 3D): pKd 7.3; ion channel
- HTR3E (5-hydroxytryptamine receptor 3E): pKd 7.3; ion channel
